# Six4 (sine oculis-related homeobox 4)

Organism: Mus musculus
Source: DoRothEA, low-confidence levels D and E
Confidence scale: A (highest, curated) to E (lowest, predicted from motifs or co-expression)

Confidence E, positive mode of regulation (69):
- Steap2 (six transmembrane epithelial antigen of prostate 2)
- Chordc1 (cysteine and histidine rich domain containing 1)
- Atxn2 (ataxin 2)
- Slc44a4 (solute carrier family 44, member 4)
- Plpp5 (phospholipid phosphatase 5)
- Erbb4 (erb-b2 receptor tyrosine kinase 4)
- Sos1 (SOS Ras/Rac guanine nucleotide exchange factor 1)
- Spag4 (sperm associated antigen 4)
- Mex3a (mex3 RNA binding family member A)
- Pgm2l1 (phosphoglucomutase 2-like 1)
- Cmtm4 (CKLF-like MARVEL transmembrane domain containing 4)
- Six1 (sine oculis-related homeobox 1)
- Fam53c (family with sequence similarity 53, member C)
- E130308A19Rik (RIKEN cDNA E130308A19 gene)
- Sfmbt2 (Scm-like with four mbt domains 2)
- Jmjd6 (jumonji domain containing 6)
- P3h1 (prolyl 3-hydroxylase 1)
- Samd8 (sterile alpha motif domain containing 8)
- Tbc1d24 (TBC1 domain family, member 24)
- Zfp609 (zinc finger protein 609)
- Hycc1 (hyccin PI4KA lipid kinase complex subunit 1)
- Epcip (exosomal polycystin 1 interacting protein)
- Farp1 (FERM, ARH/RhoGEF and pleckstrin domain protein 1)
- Acsbg1 (acyl-CoA synthetase bubblegum family member 1)
- Rwdd2a (RWD domain containing 2A)
- Scg5 (secretogranin V)
- Tifa (TRAF-interacting protein with forkhead-associated domain)
- Fgfr1op2 (FGFR1 oncogene partner 2)
- Slc13a5 (solute carrier family 13 (sodium-dependent citrate transporter), member 5)
- Cfap69 (cilia and flagella associated protein 69)
- Hspa4l (heat shock protein 4 like)
- Whrn (whirlin)
- Zc3h11a (zinc finger CCCH type containing 11A)
- Lsmem1 (leucine-rich single-pass membrane protein 1)
- Dmd (dystrophin, muscular dystrophy)
- Astn2 (astrotactin 2)
- Pcgf2 (polycomb group ring finger 2)
- Slain1 (SLAIN motif family, member 1)
- Tmem263 (transmembrane protein 263)
- Gramd1a (GRAM domain containing 1A)
- Mknk2 (MAP kinase-interacting serine/threonine kinase 2)
- Glis3 (GLIS family zinc finger 3)
- Sall4 (spalt like transcription factor 4)
- P4ha1 (procollagen-proline, 2-oxoglutarate 4-dioxygenase (proline 4-hydroxylase), alpha 1 polypeptide)
- Zfp560 (zinc finger protein 560)
- Ankrd42 (ankyrin repeat domain 42)
- Hp1bp3 (heterochromatin protein 1, binding protein 3)
- Cdk18 (cyclin dependent kinase 18)
- Sgip1 (SH3-domain GRB2-like (endophilin) interacting protein 1)
- Wdr86 (WD repeat domain 86)
- Slc35f2 (solute carrier family 35, member F2)
- Slc25a37 (solute carrier family 25, member 37)
- Hmbox1 (homeobox containing 1)
- Zcchc2 (zinc finger, CCHC domain containing 2)
- Zfp217 (zinc finger protein 217)
- Zbtb5 (zinc finger and BTB domain containing 5)
- Gls (glutaminase)
- Map3k9 (mitogen-activated protein kinase kinase kinase 9)
- Tex56 (testis expressed 56)
- Chdh (choline dehydrogenase)
- Lzts3 (leucine zipper, putative tumor suppressor family member 3)
- Sstr2 (somatostatin receptor 2)
- Msi2 (musashi RNA-binding protein 2)
- Traf6 (TNF receptor-associated factor 6)
- Arih2 (ariadne RBR E3 ubiquitin protein ligase 2)
- Rhbdl3 (rhomboid like 3)
- Retreg1 (reticulophagy regulator 1)
- Spats2 (spermatogenesis associated, serine-rich 2)
- Pard6b (par-6 family cell polarity regulator beta)
